Disease: SUBCORTICAL BAND HETEROTOPIA, X-LINKED
Species: Homo sapiens
Database: DisGeNET, all sources
UMLS: C1848200
Class: Disease or Syndrome

Score 0.1 to 0.3 (1):
DCX

Score below 0.1, mostly text-mined (9):
ALPP, ATHS, SLPI, CCL27, ATRNL1, SLC17A5, PDLIM3, NAT10, ASRGL1
